Organism: Homo sapiens
Source: GenCC gene-disease validity submissions

Genes (1):
- DDX3X (DEAD-box helicase 3 X-linked): supportive (x-linked, Orphanet) PMID:26235985

Disease: X-linked intellectual disability-hypotonia-movement disorder syndrome
Identifier: MONDO:0018709
